GO0010763 positive regulation of fibroblast migration
Rattus norvegicus, miEAA, miRWalk GO mature

microRNAs (1):
- rno-miR-1-3p
